Disease: Combined immunodeficiency due to IKBKB gain-of-function mutation
Species: Homo sapiens
Database: Orphanet rare diseases and associated genes
Identifier: ORPHA:700205
Parent terms: is a Combined immunodeficiency with low B cells and hypogammaglobulinemia

Associated genes (1):
- IKBKB (inhibitor of nuclear factor kappa B kinase subunit beta): disease-causing germline mutation(s) (gain of function), PMID:30337470
